Organism: Homo sapiens
Source: GTRD 20.06
Method: at least one ChIP-seq meta-cluster of the factor in the promoter, -1000 to +100 bp from the transcription start site

Bound genes (16):
- B4GAT1 (beta-1,4-glucuronyltransferase 1)
- AGBL5-AS1 (AGBL5 antisense RNA 1)
- ALOXE3 (arachidonate epidermal lipoxygenase 3)
- RBBP5 (RB binding protein 5, histone lysine methyltransferase complex subunit)
- DPP9 (dipeptidyl peptidase 9)
- LRP3 (LDL receptor related protein 3)
- LTA4H (leukotriene A4 hydrolase)
- FMC1 (formation of mitochondrial complex V assembly factor 1)
- RMRP (RNA component of mitochondrial RNA processing endoribonuclease)
- FMC1-LUC7L2 (FMC1-LUC7L2 readthrough)
- POLR3E (RNA polymerase III subunit E)
- B4GAT1-DT (B4GAT1 divergent transcript)
- CDK5RAP3 (CDK5 regulatory subunit associated protein 3)
- AGBL5 (AGBL carboxypeptidase 5)
- AC008738.1
- CCDC107 (coiled-coil domain containing 107)

Factor: WRN (WRN RecQ like helicase)
